# lipoxin biosynthetic process

Organism: Macaca mulatta
Source: Gene Ontology annotations
Aspect: biological process
Evidence codes: IEA electronic annotation

The chemical reactions and pathways resulting in the formation of a lipoxin. A lipoxin is a non-classic eicosanoid and signaling molecule that has four conjugated double bonds and is derived from arachidonic acid.

Genes annotated directly (2):
- HPGD (15-hydroxyprostaglandin dehydrogenase): involved in, IEA
- ALOX5 (arachidonate 5-lipoxygenase): involved in, IEA

Further genes annotated to more specific terms (1):
- ALOX12 (arachidonate 12-lipoxygenase, 12S type)

Identifier: GO:2001301
Synonyms: lipoxin anabolism; lipoxin biosynthesis; lipoxin formation; lipoxin synthesis
Parent terms: is a fatty acid derivative biosynthetic process
Child terms with annotated genes: lipoxin A4 biosynthetic process (1); lipoxin B4 biosynthetic process (1)
